# PMC5377334 F3

Organism: Homo sapiens
Source: Enrichr library PFOCR Pathways 2023
Set type: genes read from a pathway figure of a published paper
Resource: https://pfocr.wikipathways.org/

Genes (9):
- AR (androgen receptor)
- E2F1 (E2F transcription factor 1)
- GEM (GTP binding protein overexpressed in skeletal muscle)
- MYC (MYC proto-oncogene, bHLH transcription factor)
- RXRA (retinoid X receptor alpha)
- SP1 (Sp1 transcription factor)
- TF (transferrin)
- TFAP2A (transcription factor AP-2 alpha)
- TRF

Study: PMC5377334
